meiotic chromosome movement towards spindle pole
Mus musculus, Gene Ontology annotations

The cell cycle process in which the directed movement of chromosomes from the center of the spindle towards the spindle poles takes place, mediated by the shortening of microtubules attached to the chromosomes. This occurs during meiosis.

Identifier: GO:0016344
Synonyms: chromosome migration to spindle pole during meiosis; chromosome movement towards spindle pole during meiosis; meiotic chromosome movement to spindle pole
Parent terms: is a chromosome movement towards spindle pole; is a meiotic cell cycle process; part of meiotic chromosome segregation
Child terms with annotated genes: homologous chromosome movement towards spindle pole in meiosis I anaphase (1)
Aspect: biological process
Evidence codes: IGI genetic interaction; IMP mutant phenotype

Genes annotated directly (3):
- Actr2 (actin related protein 2): acts upstream of or within, IGI with Actr3 PMID:23439682
- Fmn2 (formin 2): acts upstream of or within, IMP PMID:23439682
- Actr3 (ARP3 actin-related protein 3): acts upstream of or within, IGI with Actr2 PMID:23439682
